# MTOR (mechanistic target of rapamycin kinase)

Organism: Homo sapiens
Source: KEA3, PTMsigDB library
Content: substrates from PTMsigDB

Substrates (43):
AKT1, AKT1S1, AMBRA1, AMOTL2, ANKRD17, APBA3, BAG3, BRD9, DAP, DEPTOR, DNMT1, DUSP10, EEF2K, EIF4EBP1, ELL, ESR1, GRB10, HSF1, ISCU, LARP1, LARP6, MAF1, MAPKAP1, MTOR, MYC,
MYCN, OXSR1, PATL1, RPRD1B, RPS6KB1, RPTOR, SGK1, SOD1, SRRM1, SRRM2, TFEB, UBR4, ULK1, UVRAG, WASHC2A, WNK1, ZNF768, ZNRF2
